Organism: Homo sapiens
Source: Enrichr library Rummagene transcription factors
Set type: gene sets mined from supplementary tables of open-access papers
Resource: https://rummagene.com/

Genes (247):
ABHD17C, ADGRF1, ADGRG6, ADRB1, AGR2, AHR, ALDH1A3, ALOX5, ANKRD22, ANXA10, ANXA3, ANXA4, AP1AR, ARHGAP24, ARHGAP27, ARHGAP42, ARHGEF10L, ARL14, B3GALT5, B3GNT3, B3GNT5, BACH1, BAIAP2L1, BCAS1, BCL10,
BCL2L14, BCL2L15, CAPN8, CARD11, CCDC198, CCL20, CD24, CD55, CDH17, CEACAM1, CEACAM5, CEACAM6, CEACAM7, CEP126, CHKA, CHMP2B, CHMP4C, CLMP, COL17A1, CPM, CRYZ, CTAGE1, CTAGE15, CTAGE4, CTAGE6,
CTAGE8, CTAGE9, CTSE, CTTNBP2NL, CXADR, CXCL1, CXCL2, CXCL3, CYP24A1, CYP3A5, DAPK1, DDR1, DENND2D, DGKA, DHRS9, DIAPH2, DLG3, DPP4, DSC2, DSG2, DSP, DUOX2, DUSP5, EDN1, EEPD1,
EHF, ELF3, EPB41L1, EPCAM, EPS8L3, ERBB3, ESRP1, F11R, F2RL1, FAM110C, FAM135A, FAM3C, FERMT1, FGD4, FGD6, FGFBP1, FLRT3, FMO5, FOS, FRMD4B, FRMD5, FUT2, FUT2BP, FUT4, FUT8,
GALC, GALNT5, GCNT3, GDA, GPR87, GPRC5A, GPX2, GREB1L, HAVCR1, HKDC1, HNF4A, HNF4G, HS3ST1, HSD17B2, HSPG2, IFNAR2, IGFBP1, IL20RA, INAVA, INSC, IRS2, ITGA6, ITGB6, JPH1, KBTBD12,
KCNK1, KCNK5, KIAA0040, KIF13B, KLF3, KLF5, LAMB3, LAMC2, LCN2, LGALS3, LGALS4, LGMN, LIMA1, LIPH, LMO7, LPCAT4, LRATD2, LRRC1, LSR, MAL2, MANSC1, MBOAT1, MCU, MIA2, MMP28,
MST1R, MTMR11, MUC13, MYH15, MYO5C, MYO6, NIPAL1, NMUR2, NR0B2, NR5A2, NXPE2, OAS1, P2RY2, PAQR8, PARD6B, PATJ, PCSK5, PELI2, PERP, PFKFB2, PIK3CG, PIWIL4, PKN2, PLA2R1, PLEKHA1,
PLEKHA6, PLS1, PPP1R13B, PPP1R1C, PRELID2, PROSER2, PRSS1, PRSS2, PRSS3, PRSS3P2, PSG1, PSG3, PSG4, PSG6, PSG7, PSG8, PSG9, PTPRH, RASA1, RASEF, RASSF6, RBM47, RBPMS, RHOF, SAMD12,
SAMD5, SAT1, SAV1, SDCBP, SDR16C5, SEMA4B, SERPINA3, SERPINB5, SFR1, SH3D19, SHROOM3, SLC16A5, SLC22A3, SLC35D2, SLC35F3, SLC37A1, SLCO1B1, SLCO1B3, SLCO1B7, SPATA6L, SPINT1, SPINT2, SQOR, STEAP1, STEAP1B,
STEAP2, STN1, TACSTD2, TC2N, TESC, TINAGL1, TM4SF4, TMC7, TMEM144, TMTC2, TOX3, TRIB3, TRIM31, TRNP1, TSPAN3, UPK1B, VNN1, VPS37B, VSIG1, WWC1, ZHX2, ZNF438

Gene set: PMC6122955-elife-33947-supp2.xlsx-HNF1A Activated survival-HNF1A-upregulated Genes Association Between Gene Expression And Survival In TCGA PAAD Tumors - Related To Figure 7-Figure Supplement 1A HNF1A
Study: PMC6122955
